# extrinsic component of membrane

Organism: Drosophila melanogaster
Source: Gene Ontology annotations
Aspect: cellular component
Evidence codes: IBA biological aspect of ancestor; ISS sequence or structural similarity; NAS non-traceable author statement; TAS traceable author statement

The component of a membrane consisting of gene products and protein complexes that are loosely bound to one of its surfaces, but not integrated into the hydrophobic region.

Genes annotated directly (7):
- dah (discontinuous actin hexagon): located in, TAS PMID:12386932
- ImpE1 (Ecdysone-inducible gene E1): located in, TAS PMID:8253272
- ImpE2 (Ecdysone-inducible gene E2): located in, TAS PMID:8253272
- ImpE3 (Ecdysone-inducible gene E3): located in, TAS PMID:8253272
- trio (trio): is active in, IBA
- vanin-like (vanin-like): located in, NAS PMID:10501839
- Vps13B (Vacuolar protein sorting 13B): located in, ISS

Further genes annotated to more specific terms (62):
- Abl (Abl tyrosine kinase)
- AGO3 (Argonaute 3)
- alpha-Cat (alpha Catenin)
- Apc (APC-like)
- Apc2 (Adenomatous polyposis coli 2)
- arm (armadillo)
- armi (armitage)
- Atg14 (Autophagy-related 14)
- Atg6 (Autophagy-related 6)
- CadN2 (Cadherin-N2)
- CG17760 (uncharacterized protein)
- CG30054 (uncharacterized protein)
- CG43324 (uncharacterized protein)
- Coq3 (Coenzyme Q3)
- Coq4 (Coenzyme Q4)
- Coq5 (Coenzyme Q5)
- Coq6 (Coenzyme Q6)
- Coq7 (Coenzyme Q7)
- Coq8 (Coenzyme Q8)
- cos (costa)
- cta (concertina)
- Dpck (Dephospho-CoA kinase)
- Eps-15 (Epidermal growth factor receptor pathway substrate clone 15)
- FER (FER tyrosine kinase)
- Fkbp59 (FK506-binding protein 59kD)
- fu (fused)
- Galphaf (G protein alpha subunit f)
- Galphai (G protein alpha subunit i)
- Galphao (G protein alpha subunit o)
- Galphaq (G protein alpha subunit q)
- Galphas (G protein alpha subunit s)
- Gbeta13F (G protein beta subunit 13F)
- Gbeta5 (G protein beta subunit 5)
- Gbeta76C (G protein beta subunit 76C)
- Ggamma1 (G protein gamma subunit 1)
- Ggamma30A (G protein gamma subunit 30A)
- Hdc (Histidine decarboxylase)
- inaC (inactivation no afterpotential C)
- inaD (inactivation no afterpotential D)
- inaF-B (inaF-B)
- klg (klingon)
- kmr (kramer)
- lap (like-AP180)
- larp (La related protein)
- mbc (myoblast city)
- Moe (Moesin)
- nero (nero)
- ninaC (neither inactivation nor afterpotential C)
- ninaE (neither inactivation nor afterpotential E)
- norpA (no receptor potential A)
- Pi3K21B (Pi3K21B)
- Pi3K59F (Phosphatidylinositol 3-kinase 59F)
- Pi3K92E (Phosphatidylinositol 3-kinase 92E)
- Rop (Ras opposite)
- shg (shotgun)
- Sos (Son of sevenless)
- Spt (Spitting Image)
- Sry-alpha (Serendipity alpha)
- trp (transient receptor potential)
- trpl (transient receptor potential-like)
- Uvrag (UV-resistance associated gene)
- Vps15 (Vacuolar protein sorting 15)

Identifier: GO:0019898
Synonyms: extrinsic to membrane; peripheral membrane protein
Parent terms: is a cellular anatomical structure; part of membrane
Child terms with annotated genes: phosphatidylinositol 3-kinase complex (7); extrinsic component of plasma membrane (44); extrinsic component of organelle membrane (13)
